GO term: regulation of nucleus size
Species: Sus scrofa
Database: Gene Ontology annotations
Description: Any process that modulates the size of the nucleus.
Identifier: GO:0097298
Synonyms: regulation of nuclear size; regulation of nuclear volume
Parent terms: is a regulation of cellular component size
Aspect: biological process
Evidence codes: IEA electronic annotation

Genes annotated directly (1):
- HP1BP3 (heterochromatin protein 1 binding protein 3): involved in, IEA
